Gene set: decreased sensory nerve conduction velocity
Species: Homo sapiens
Database: Harmonizome dataset HPO Gene-Disease Associations
Description: Reduced speed of conduction of the action potential along a sensory nerve. (Human Phenotype Ontology, HP_0003448)
Link: http://compbio.charite.de/hpoweb/showterm?id=HP:0003448
Set type: phenotype
Association: gene-phenotype associations by mapping disease genes to disease phenotypes
Measurement: association by data aggregation

Genes (7):
SPTLC1, ATXN1, SACS, WNK1, FXN, SLC12A6, FLVCR1
